# Exo endo phos

Organism: Homo sapiens
Source: Enrichr library Pfam InterPro Domains
Set type: genes whose proteins contain a domain or belong to a family
Resource: ftp://ftp.ebi.ac.uk/pub/databases/interpro/

Genes (24):
ANGEL2 APEX1 APEX2 CNOT6 CNOT6L DNASE1 DNASE1L1 DNASE1L2 DNASE1L3 EEPD1 INPP5A INPP5B INPP5D INPP5K INPPL1 IPR005135 NOCT OCRL PDE12 SMPD2 SMPD3 SYNJ1 SYNJ2 TDP2
